Gene-disease associations from all sources, text mining included, DisGeNET
Organism: Homo sapiens

COGNITIVE IMPAIRMENT WITH OR WITHOUT CEREBELLAR ATAXIA: SCN8A
COHEN-GIBSON SYNDROME: EED, EZH2
COLD-INDUCED SWEATING SYNDROME 1: CRLF1, KLHL7, CLCF1, CNTF
COLD-INDUCED SWEATING SYNDROME 2: CLCF1, CRLF1, KLHL7, RAD9A
COLE-CARPENTER SYNDROME 1: P4HB
COLE-CARPENTER SYNDROME 2: SEC24D
COLOBOMA, OCULAR, AUTOSOMAL RECESSIVE: SALL2
COLOBOMA, OCULAR, WITH OR WITHOUT HEARING IMPAIRMENT, CLEFT LIP/PALATE, AND/OR MENTAL RETARDATION: YAP1
COLOBOMA, OSTEOPETROSIS, MICROPHTHALMIA, MACROCEPHALY, ALBINISM, AND DEAFNESS: MITF
COLON CANCER, ADVANCED, SOMATIC: SRC
COLON CANCER, SUSCEPTIBILITY TO: AURKA
COLORECTAL CANCER WITH CHROMOSOMAL INSTABILITY: KRAS
COLORECTAL CANCER, HEREDITARY NONPOLYPOSIS, TYPE 4: PMS2, RB1
COLORECTAL CANCER, HEREDITARY NONPOLYPOSIS, TYPE 5: MSH6, FBXO11
COLORECTAL CANCER, HEREDITARY NONPOLYPOSIS, TYPE 6: TGFBR2
COLORECTAL CANCER, HEREDITARY NONPOLYPOSIS, TYPE 7 (disorder): MLH3
COLORECTAL CANCER, HEREDITARY NONPOLYPOSIS, TYPE 8: EPCAM
COLORECTAL CANCER, SOMATIC: MSH6, MLH1, MSH2
COLORECTAL CANCER, SUSCEPTIBILITY TO: APC, CCND1, CHEK2
COLORECTAL CANCER, SUSCEPTIBILITY TO, 4: BMPR1A, GREM1
COLORECTAL CANCER, SUSCEPTIBILITY TO, ON CHROMOSOME 15: BMPR1A, GREM1
COLTON-NULL PHENOTYPE: AQP1
COMBINED IMMUNODEFICIENCY AND MEGALOBLASTIC ANEMIA WITH OR WITHOUT HYPERHOMOCYSTEINEMIA: MTHFD1
COMBINED OXIDATIVE PHOSPHORYLATION DEFICIENCY 10: MTO1
COMBINED OXIDATIVE PHOSPHORYLATION DEFICIENCY 11: RMND1
COMBINED OXIDATIVE PHOSPHORYLATION DEFICIENCY 12: EARS2
COMBINED OXIDATIVE PHOSPHORYLATION DEFICIENCY 13: PNPT1
COMBINED OXIDATIVE PHOSPHORYLATION DEFICIENCY 14: FARS2
COMBINED OXIDATIVE PHOSPHORYLATION DEFICIENCY 15: MTFMT
COMBINED OXIDATIVE PHOSPHORYLATION DEFICIENCY 16: MRPL44
COMBINED OXIDATIVE PHOSPHORYLATION DEFICIENCY 17: ELAC2
COMBINED OXIDATIVE PHOSPHORYLATION DEFICIENCY 18: SFXN4
COMBINED OXIDATIVE PHOSPHORYLATION DEFICIENCY 19: LYRM4
COMBINED OXIDATIVE PHOSPHORYLATION DEFICIENCY 20: VARS2
COMBINED OXIDATIVE PHOSPHORYLATION DEFICIENCY 21: TARS2
COMBINED OXIDATIVE PHOSPHORYLATION DEFICIENCY 22: ATP5F1A
COMBINED OXIDATIVE PHOSPHORYLATION DEFICIENCY 23: GTPBP3
COMBINED OXIDATIVE PHOSPHORYLATION DEFICIENCY 24: NARS2
COMBINED OXIDATIVE PHOSPHORYLATION DEFICIENCY 25: MARS2
COMBINED OXIDATIVE PHOSPHORYLATION DEFICIENCY 26: TRMT5
